Organism: Danio rerio
Source: FishEnrichr library GO Biological Process GeneRIF
Set type: genes linked to the term through PubMed papers that mention both

Genes (10):
acvr1l and1 bmp1l chrd krt18a.1 tll1 twsg1b wnt9b wwtr1 yap1

Set: dorsal fin morphogenesis (GO:0035142)
